Organism: Mus musculus
Source: miEAA, NPInter mature

microRNAs (16):
mmu-miR-1193-3p, mmu-miR-135a-5p, mmu-miR-135b-5p, mmu-miR-140-5p, mmu-miR-142a-3p, mmu-miR-320-3p, mmu-miR-330-5p, mmu-miR-34b-5p, mmu-miR-34c-5p, mmu-miR-369-3p, mmu-miR-370-3p, mmu-miR-449a-5p, mmu-miR-449b, mmu-miR-449c-5p, mmu-miR-668-3p, mmu-miR-7220-3p

microRNA set: NONMMUG016303
